Cell type: Astrocyte, Bone marrow, Neuroblastoma
Species: Mus musculus
Database: CellMarker 2.0
Cell Ontology: CL:0000127
Papers: Microvesicles expressing adenosinergic ectoenzymes and their potential role in modulating bone marrow infiltration by neuroblastoma cells. Oncoimmunology 2019 (PMID 31069133)
Tissue: Bone marrow
Condition: Neuroblastoma

Marker genes (3):
- BIII-tubulin: experiment (PMID 31069133)
- Gfap (glial fibrillary acidic protein): experiment (PMID 31069133)
- synaptophysin: experiment (PMID 31069133)
